Gene list: PMC11212700__F1
Species: Homo sapiens
Database: Harmonizome dataset PFOCR Pathway Figure Associations 2024
Description: From macroautophagy to mitophagy: Unveiling the hidden role of mitophagy in gastrointestinal disorders (Pathway Figure Optical Character Recognition, )
Study: PMC11212700
Link: https://pfocr.wikipathways.org/figures/PMC11212700__F1.html
Set type: pathway
Association: protein-pathway associations extracted from figures in published literature
Measurement: association by literature curation

Genes (11):
- OPTN (optineurin)
- BNIP3 (BCL2 interacting protein 3)
- PGAM5 (PGAM family member 5, mitochondrial serine/threonine protein phosphatase)
- PINK1 (PTEN induced kinase 1)
- ARIH1 (ariadne RBR E3 ubiquitin protein ligase 1)
- MUL1 (mitochondrial E3 ubiquitin protein ligase 1)
- PHB2 (prohibitin 2)
- BNIP3L (BCL2 interacting protein 3 like)
- SRC (SRC proto-oncogene, non-receptor tyrosine kinase)
- TBK1 (TANK binding kinase 1)
- FUNDC1 (FUN14 domain containing 1)
